lung development
Mus musculus, miEAA, miRPathDB GO Biological process mature

microRNAs (2):
mmu-miR-141-3p, mmu-miR-200a-3p
